Organism: Mus musculus
Source: Gene Ontology annotations
Aspect: biological process
Evidence codes: IBA biological aspect of ancestor; IEA electronic annotation; ISO sequence orthology

Genes annotated directly (1):
- Lct (lactase): involved in, IBA; ISO; IEA

GO term: lactose catabolic process
The chemical reactions and pathways resulting in the breakdown of lactose, the disaccharide galactopyranosyl-glucose.
Identifier: GO:0005990
Synonyms: lactose breakdown; lactose catabolism; lactose degradation
Parent terms: is a lactose metabolic process; is a disaccharide catabolic process
